Organism: Bos taurus
Source: Gene Ontology annotations
Aspect: molecular function
Evidence codes: EXP inferred from experiment; IBA biological aspect of ancestor; IDA direct assay; IEA electronic annotation

Genes annotated directly (2):
- HIF1AN (hypoxia inducible factor 1 subunit alpha inhibitor): enables, IEA
- ASPH (aspartate beta-hydroxylase): enables, EXP PMID:1378441; IDA PMID:1856229; IEA; IBA

GO term: peptidyl-aspartic acid 3-dioxygenase activity
Catalysis of the reaction: protein L-aspartate + 2-oxoglutarate + O2 = protein 3-hydroxy-L-aspartate + succinate + CO2.
Identifier: GO:0062101
Synonyms: peptide-aspartate beta-dioxygenase activity
Parent terms: is a 2-oxoglutarate-dependent dioxygenase activity; is a catalytic activity, acting on a protein
